transcription regulator inhibitor activity
Saccharomyces cerevisiae S288C, Gene Ontology annotations

A molecular function regulator that inhibits the activity of a transcription regulator via direct binding and/or post-translational modification.

Identifier: GO:0140416
Parent terms: is a molecular function inhibitor activity
Aspect: molecular function
Evidence codes: IBA biological aspect of ancestor

Genes annotated directly (1):
- PML1 (Pml1p): enables, IBA
